# Ventricular rate 12336 raw

Organism: Homo sapiens
Source: Enrichr library UK Biobank GWAS v1
Set type: genes mapped to variants associated with a trait
Resource: https://www.ukbiobank.ac.uk/tag/gwas/

Genes (35):
SLITRK1, SYNJ1, CDH7, SAGE1, MAP3K7, SFMBT2, RXFP1, GLS, NENF, SV2B, ARHGAP24, PPP2R2C, IPO11, DSCAM, RTF1, ADGRB3, NOSIP, NKX1-2, PCP4, SLC9A6, AMY1C, TSPAN2, RTN1, IL1RAPL1, CHORDC1,
VWA8, GULP1, PRMT6, CCDC171, PBX1, BCL11A, MGST2, NR6A1, EYA4, PIR
